Organism: Homo sapiens
Source: ChEA3 tissue library, colon
Content: genes co-expressed with the factor in samples of this tissue

Co-expressed genes (300):
TET2, FOXP1, TLR10, TNRC6B, CLEC17A, PIK3CG, ZNF652, SATB1, ZMAT1, DOCK8, PLEKHA3, RP11-191A15.1, SNX27, USP15, ARHGAP15, CNTRL, HLA-DQA1, GPR18, BTLA, NIBAN3, CD3G, PYHIN1, PHACTR1, FAM117B, SLITRK4,
IKZF3, ZNF549, USF3, NCKAP1L, SCIMP, CCR6, STK17B, TMEM154, C12orf42, ZNF737, CLEC2D, PAN3, BMPR1B, ZNF253, DOCK10, CNR2, TOGARAM1, MDM4, AKNA, ARHGEF9, SAMD3, RIC3, ALPK1, GSG1, GRK3,
MTND3P1, TVP23A, PTPN22, TTC16, SPN, SNX29, TMEM156, DOCK2, ITK, ZNF101, ANKRD12, RABGAP1L, TNFAIP8, APOOL, ZNF43, PATL2, PLEKHA2, DENND4A, ARID1B, SRGAP2B, SCAF11, TESPA1, ZNF808, BCL2, REL,
CD84, MAP3K1, TTC39B, CSF2RA, SLC30A4, GPRIN3, MPHOSPH8, IPCEF1, ZBTB44, KLLN, ATF7IP, SLC24A4, CEP63, BTN3A2, HYCC2, PPM1K, ZNF529, TSSC2, MAP4K1, FGD2, MX2, GVINP1, BOD1L1, BCL11B, ZNF708,
DMAC2L, ST8SIA4, RC3H1, SETDB2, BAZ2B, SLC15A2, EVI5, ZSCAN12, SP100, KCNJ15, ZNF333, CELF2, FCRL3, ZNF44, KLF8, IKZF2, CIITA, RP11-705C15.2, KMT2C, RP11-153M7.3, KCNJ3, GBP6, CCDC171, KLRG1, RPGRIP1,
ZBTB37, PLCL2, ZNF548, NFX1, LYST, GABRB2, IKZF1, INPP5B, FCRL1, MAN1C1, LNPEP, ZNF486, SLC25A45, PRKCB, CD72, AKAP9, GPR171, DOCK11, EZH1, GSAP, HEMGN, ZNF571, TRAPPC2, PUS10, SSH2,
ZFP14, CRLF3, VCPIP1, PDE7A, ZNF736, CFLAR, BBIP1, LY9, FCRL2, GFI1B, ZNF844, ZNF675, ARRDC5, FBXW7, ABHD18, DOCK7, ZNF814, RPSAP36, SNX22, GCSAM, GPR82, ZC3H6, ST18, NABP1, RPS6KA6,
PRDM5, AKAP13, CARF, SMARCA2, FAABTP, LDLRAD4, RASGEF1B, CLNK, THEMIS, ZNF813, CLEC7A, CAMK1D, MTND5P8, TRAF5, SLC25A48, ZNF439, CEP350, NLRC3, SIMC1, RP5-964H19.4, RGS13, MDS2, ZNF493, RCSD1, ACKR2,
ZNF470, GPR132, CD48, RORB, OR8B5P, DAW1, PDE4DIP, CATIP, SZT2, MLLT3, RP11-327P2.7, LRRC69, DNAH7, GDAP2, CTA-331F8.1, PLEKHA5, RP4-728D4.3, NAPSB, RNF135, SCYL3, VPS13C, CCDC144BP, UBR2, CPEB1, DENND1B,
EBF1, ZNF37BP, RNF168, NCALD, WDFY4, CNOT6L, OR4C5, HERC1, NEK5, AC013264.1, RP11-1057N3.2, POTEH, ZEB2, ZNF681, PPARGC1B, EYS, STK4, SYNE2, KMT2E, RP11-429G17.2, ARID4A, SLFN14, LRIG2, ZNF619, ABC7-42418200C9.1,
ZNF891, VNN3P, C10orf67, PSD4, KCNJ2, TLR7, ZNF208, GCC2, IFNK, ANKRD44, TAF9BP1, ZNF141, ICOSLG, RP11-139G7.1, GPLD1, NLRP12, ZNF611, SNRPGP20, GOLGA2P11, SIGLEC10, ZNF829, CTC-479C5.12, RPS3AP14, BNIP3P36, OR11J2P,
PABPC1P2, P2RX7, DYTN, RP11-379B18.1, SSX14P, RP11-383F6.1, TRAV39, CCR7, HSPBAP1, AL023875.1, MYO15A, BEND2, FBXL20, RP1-60G11.1, RP11-1394O16.1, PTPRC, PLSCR5, IL21R, OR2T5, ELMO1, ASPA, ZNF559, OR4C50P, PARP15, PHB1P12

Transcription factor: BCL11A (BCL11 transcription factor A)
